protein K33-linked deubiquitination
Xenopus tropicalis, Gene Ontology annotations

A protein deubiquitination process in which a K33-linked ubiquitin chain, i.e. a polymer of ubiquitin formed by linkages between lysine residues at position 33 of the ubiquitin monomers, is removed from a protein.

Identifier: GO:1990168
Parent terms: is a protein deubiquitination
Aspect: biological process
Evidence codes: ISS sequence or structural similarity

Genes annotated directly (1):
- zranb1 (zinc finger RANBP2-type containing 1): acts upstream of or within, ISS
